NADH dehydrogenase (ubiquinone) (non-electrogenic) activity
Schizosaccharomyces pombe, Gene Ontology annotations

Catalysis of the reaction: a ubiquinone + NADH + H+ = a ubiquinol + NAD+.

Identifier: GO:0120555
Parent terms: is a NADH dehydrogenase (quinone) (non-electrogenic) activity
Aspect: molecular function
Evidence codes: IEA electronic annotation

Genes annotated directly (2):
- ndi1 (NADH dehydrogenase): enables, IEA
- nde1 (NADH dehydrogenase): enables, IEA
